cardiocyte differentiation
Homo sapiens, miEAA, miRPathDB GO Biological process mature

microRNAs (45):
- hsa-miR-1-3p
- hsa-miR-101-3p
- hsa-miR-125a-5p
- hsa-miR-130a-3p
- hsa-miR-130b-3p
- hsa-miR-132-3p
- hsa-miR-140-5p
- hsa-miR-144-3p
- hsa-miR-145-5p
- hsa-miR-146a-5p
- hsa-miR-181a-5p
- hsa-miR-183-5p
- hsa-miR-196b-5p
- hsa-miR-199a-3p
- hsa-miR-199a-5p
- hsa-miR-199b-5p
- hsa-miR-19a-3p
- hsa-miR-200a-3p
- hsa-miR-200b-3p
- hsa-miR-200c-3p
- hsa-miR-205-5p
- hsa-miR-206
- hsa-miR-21-5p
- hsa-miR-27a-5p
- hsa-miR-29a-3p
- hsa-miR-29b-3p
- hsa-miR-301b-3p
- hsa-miR-331-3p
- hsa-miR-34a-5p
- hsa-miR-378a-3p
- hsa-miR-378b
- hsa-miR-410-3p
- hsa-miR-422a
- hsa-miR-4256
- hsa-miR-451a
- hsa-miR-4638-3p
- hsa-miR-486-3p
- hsa-miR-548ae-3p
- hsa-miR-548aj-3p
- hsa-miR-548aq-3p
- hsa-miR-548x-3p
- hsa-miR-574-3p
- hsa-miR-6870-3p
- hsa-miR-9-3p
- hsa-miR-9-5p
